Organism: Homo sapiens
Source: ChEA3 tissue library, urinary
Content: genes co-expressed with the factor in samples of this tissue

Co-expressed genes (300):
EDNRA, PDGFRB, GUCY1B1, MAGED2, C1orf198, HEPH, SPRY1, DNALI1, CD248, GPC3, NREP, NDN, CPXM1, RCBTB2, TRIB2, ITM2C, TSC22D1, SEMA5B, MEST, C1QTNF7, FCER1A, CDH11, CCDC8, CXCL12, EMID1,
IL17RD, PNMA8A, TMEFF2, NEO1, SHISA3, FZD1, ISLR, BGN, ID4, GUCY1A1, WT1, ADGRA2, AGTR1, NID1, A2M, FRZB, AEBP1, TMEM98, OLFML3, PCDHGB7, HNRNPDL, LZTS1, PNMA1, PKDCC, SERPING1,
PTP4A3, PLVAP, SLIT3, PCDH18, PDE3A, ST6GALNAC3, ARHGEF3, IGFBP2, DACH1, COL26A1, ITGA1, APLNR, OPCML, GPX7, ZNF423, SMO, STON1, CAPN6, MAFB, EPB41L5, FXYD6, ALDH1A2, ADAMTS16, TEAD2, DOK6,
SULT1C4, TUBA1A, DACT2, CD1C, ARLN, EFNB3, RASL12, EDNRB, CLIP3, KIRREL2, TRO, HLA-DMB, LGI2, OLFML2B, FMOD, SPON1, LBH, CNTN4, ITGA9, RARB, TCF21, PCDHB15, RNF144A, LHFPL6, MAGEL2,
DACT1, CSF1R, CCN4, HEPN1, LEF1, KCNT2, SEPTIN11, MOXD1, ATXN7L3B, UNC5C, KBTBD11, SEPTIN2, GPC6, FBXL7, ADAMTS15, CACHD1, RP5-1052I5.2, TRIL, EFEMP2, FOXC2, SDC2, CNN3, MFAP4, FBLN5, SPSB4,
HTR2B, TSPAN3, MFAP2, MSTN, FNDC5, PROM1, DDAH2, C14orf132, ROBO2, AP000349.1, AP000349.2, LRRN2, CADM1, CRB2, CALM2, PDGFRA, CIMAP3, CD1E, CTDSP2, NFATC4, MXRA8, MARCKSL1, CYP1B1, ZNF362, OCA2,
BCL2, RXRG, RP11-366M4.14, KANK4, MAGEH1, TSPAN2, PDZRN3, NTRK2, ARHGEF40, CPED1, CRMP1, SERPINF1, OR51E1, CD200, PARD3B, SCUBE3, NPNT, MGP, SSBP3, PTPRG, PCOLCE, USP11, NGFR, DOC2B, BCL9,
ADGRL2, C1orf162, CLEC18A, ARNT2, CCDC3, PNMA8B, CTTNBP2, DCHS1, BOC, ENPP7P11, CCNI, PDGFD, MRAS, CFAP91, OLIG3, RAMP2, H3-3B, DAAM2, PNMA3, WDR19, MAGED1, ZBBX, BMP7, GNG2, LAMC3,
MAGEF1, ZBED3, NPHS2, BACE1, PRSS45P, IRF2BP2, CZIB, TEKT2, POLR2M, ITGA8, PRSS46P, PCDHGC3, LDB2, LAPTM4A, KLHL14, CLEC18C, GDF10, PTPRO, SLAMF8, NR2F1, DISP1, TNNI1, P2RY12, MEIS1, LYPD1,
CRISPLD1, SLC5A7, RTL5, AXDND1, TNS2, OLFM3, MMP7, ACTA2, RAB34, UBE2E3, GPRASP2, AMIGO1, GRIK3, WNT1, SPARC, ANTXR1, PTK7, TP53I11, MTMR9LP, SCTR, BMF, SALL1, CGGBP1, GMNC, PDGFC,
CMTM5, TSPAN9, RBP1, PARM1, ZNF501, NCAM1, MRFAP1L1, HOXD8, OLFML1, RTN1, PLAGL1, ADRA2A, CPE, ID2, LANCL2, IFT57, LRRTM1, NDST3, EMILIN1, CACNA2D2, UBTFL6, CDO1, EPHB3, DRGX, SPOCK2,
SEC31A, ARHGEF17, PREPL, SLC32A1, RASL11B, DDR2, FCGR1CP, NRIP2, IL11RA, CNTN6, SELP, PCDHB5, PRKAR1A, SGCB, PALLD, CERKL, PRR32, FERMT2, LRRC32, COA5, AGTR2, GAS1, COL23A1, ST6GAL2, PCDHGB6

Transcription factor: HEYL (hes related family bHLH transcription factor with YRPW motif like)
